abnormal interventricular septum membranous part morphology
Mus musculus, Mouse Genome Informatics, Mammalian Phenotype annotations of single-gene genotypes

any structural anomaly of the membranous portion of the wall between the two lower chambers of the heart

Identifier: MP:0008823
Synonyms: abnormal ventricular membranous septum morphology
Parent terms: is a abnormal interventricular septum morphology
Child terms with annotated genes: absent interventricular septum membranous part (1); perimembraneous ventricular septal defect (106)

Genes whose perturbation gives this phenotype (1):
- Nos3 (nitric oxide synthase 3, endothelial cell): Nos3<tm1Unc>/Nos3<tm1Unc> PMID:12176963

Further genes annotated to more specific terms (106):
Dnaaf4, Dnm2, b2b1200Clo, Slit2, Atg16l1, Brd2, Prickle1, Sufu, Cxcr4, b2b1801Clo, Gbx2, Syt1, Ntf3, Ltap1, Chtop, Gas2l2, Adam19, Hey2, B9d2, Adamts6, Tbx1, Smarca4, Morc2a, Kdm1a, Ephb4,
Crebbp, Tgfb2, b2b251Clo, Nsd2, Robo1, Rpgrip1l, Ece1, Ap2b1, Tbx5, Fgfrl1, Wdfy3, Zbtb14, b2b827Clo, Mrtfb, Adcy9, Odad2, Fbln1, Rere, Ehbp1l1, Ltbp1, Cbx6, Matr3, Prrc2b, b2b145Clo, Npat,
Cxcl12, Nkx2-5, Pdgfrb, Qrich1, Shroom3, Kctd15, b2b2025Clo, b2b1511Clo, b2b191Clo, Hectd1, Tll1, Actn4, Cert1, b2b1511.1Clo, Tulp4, Daw1, Cfap53, Smad6, Sema3c, Psph, Tcf7l2, Ep300, Pds5b, Dhx35, Zmynd11,
Cirsr, Actn2, Ror2, b2b2187Clo, Pds5a, Sox4, Setd5, Myh10, Ccdc39, b2b1519Clo, Ednra, b2b2815Clo, Nxn, Anks6, Adamts3, Smg9, H13, Gpc3, b2b811.2Clo, Fras1, Lrp2, Ssr2, Bmp4, Dctn5, Atp11a,
Fgfr2, Traf6, Sh3pxd2a, Crim1, Ackr3, Fgf15
